# Mpp7

Organism: Mus musculus
Source: miEAA, miRTarBase mature

microRNAs (16):
mmu-miR-105, mmu-miR-149-5p, mmu-miR-150-5p, mmu-miR-1971, mmu-miR-1981-5p, mmu-miR-291a-3p, mmu-miR-294-3p, mmu-miR-295-3p, mmu-miR-302a-3p, mmu-miR-302b-3p, mmu-miR-302d-3p, mmu-miR-3064-5p, mmu-miR-3085-3p, mmu-miR-3110-5p, mmu-miR-5125, mmu-miR-5127
